uterine fibroid
Homo sapiens, Rat Genome Database disease ontology annotations

An uterine benign neoplasm derived from the smooth muscle layer of the uterus.

Identifier: DOID:13223
Synonyms: leiomyoma of corpus uteri; plexiform leiomyoma; UL; uterine fibroids; uterine leiomyoma; uterus fibroma
Parent terms: is a fibroma; is a uterine benign neoplasm; is a leiomyoma
Child terms with annotated genes: subserous uterine fibroid (1); uterus interstitial leiomyoma (1)
Evidence codes: IAGP association of genotype and phenotype; IEP expression pattern; ISS sequence or structural similarity

Genes annotated directly (17):
- ADA (adenosine deaminase): susceptibility, IAGP PMID:26918693
- BET1L (Bet1 golgi vesicular membrane trafficking protein like): IAGP PMID:23892540
- CHEK2 (checkpoint kinase 2): IAGP from ClinVar PMID:15492928
- COL4A1 (collagen type IV alpha 1 chain): IAGP PMID:23818951; IEP PMID:23818951
- COL4A2 (collagen type IV alpha 2 chain): IAGP PMID:23818951; IEP PMID:23818951
- COL6A3 (collagen type VI alpha 3 chain): IAGP PMID:23818951; IEP PMID:23818951
- DAPK1 (death associated protein kinase 1): IAGP PMID:23818951; IEP PMID:23818951
- FH (fumarate hydratase): IAGP from ClinVar PMID:11865300
- GSTM5 (glutathione S-transferase mu 5): IAGP PMID:23818951; IEP PMID:23818951
- HMGA2 (high mobility group AT-hook 2): IAGP from ClinVar
- IRS1 (insulin receptor substrate 1): IAGP PMID:23818951; IEP PMID:23818951
- KRAS (KRas proto-oncogene, GTPase): IAGP from ClinVar PMID:20147967
- MED12 (mediator complex subunit 12): IAGP from ClinVar; IAGP from ClinVar PMID:21868628; IAGP from ClinVar PMID:24746821
- NTM (neurotrimin): treatment, IEP PMID:32033718
- NUAK1 (NUAK family kinase 1): IAGP PMID:23818951; IEP PMID:23818951
- TNRC6B (trinucleotide repeat containing adaptor 6B): severity, IAGP PMID:23892540
- TSC2 (TSC complex subunit 2): ISS from MouseDO

Further genes annotated to more specific terms (1):
BCL2L1
